Therapeutic Target Database, literature-reported target

Drugs by highest clinical status
Investigative: PMID19788238C66 (inhibitor); PMID23489211C20 (inhibitor)

Function: The signaling pathway downstream of the receptor is referred to as forward signaling while the signaling pathway downstream of the ephrin ligand is referred to as reverse signaling. Generally has an overlapping and redundant function with EPHB2. Like EPHB2, functions in axon guidance during development regulating for instance the neurons forming the corpus callosum and the anterior commissure, 2 major interhemispheric connections between the temporal lobes of the cerebral cortex. In addition to its role in axon guidance plays also an important redundant role with other ephrin-B receptors in development and maturation of dendritic spines and the formation of excitatory synapses. Controls other aspects of development through regulation of cell migration and positioning. This includes angiogenesis, palate development and thymic epithelium development for instance. Forward and reverse signaling through the EFNB2/EPHB3 complex also regulate migration and adhesion of cells that tubularize the urethra and septate the cloaca. Finally, plays an important role in intestinal epithelium differentiation segregating progenitor from differentiated cells in the crypt. Receptor tyrosine kinase which binds promiscuously transmembrane ephrin-B family ligands residing on adjacent cells, leading to contact-dependent bidirectional signaling into neighboring cells.
EC number: EC 2.7.10.1
Class: Kinase
Synonyms: hEK2; Tyrosine-protein kinase TYRO6; TYRO6; Embryonic kinase 2; ETK2; EPH-like tyrosine kinase 2; EPH-like kinase 2; EK2
Gene: EPHB3
Target: Ephrin type-B receptor 3 (EPHB3)
